Compound: gefitinib
Species: Homo sapiens
Database: DrugCentral

Targets (76):
- IRAK1 (interleukin 1 receptor associated kinase 1): pKd 7.16; kinase
- STK36 (serine/threonine kinase 36): pKd 5.24; kinase
- EPHA6 (EPH receptor A6): pKd 6.23; kinase
- STK17A (serine/threonine kinase 17a): pKd 5.7; kinase
- EPHA8 (EPH receptor A8): pKd 5.74; kinase
- DMPK (DM1 protein kinase): pKd 5.16; kinase
- SIK2 (salt inducible kinase 2): pKd 5.68; kinase
- AXL (AXL receptor tyrosine kinase): pKd 5.74; kinase
- LCK (LCK proto-oncogene, Src family tyrosine kinase): pKd 6.2; kinase
- GAK (cyclin G associated kinase): pKd 8.15; kinase
- TXK (TXK tyrosine kinase): pKd 5.22; kinase
- SLK (STE20 like kinase): pKd 6.04; kinase
- BRAF (B-Raf proto-oncogene, serine/threonine kinase): pIC50 5.7; kinase
- KDR (kinase insert domain receptor): pIC50 5.72; kinase
- EPHA1 (EPH receptor A1): pKd 5.4; kinase
- LTK (leukocyte receptor tyrosine kinase): pKd 5.26; kinase
- TNIK (TRAF2 and NCK interacting kinase): pKd 5.16; kinase
- STK17B (serine/threonine kinase 17b): pKd 5.42; kinase
- RET (ret proto-oncogene): pIC50 5.77; kinase
- EPHA5 (EPH receptor A5): pKd 5.82; kinase
- ABL2 (ABL proto-oncogene 2, non-receptor tyrosine kinase): pKd 5.8; kinase
- EPHB1 (EPH receptor B1): pKd 5.89; kinase
- EGFR (epidermal growth factor receptor): inhibitor; mechanism of action; pKi 9.4; kinase
- KIT (KIT proto-oncogene, receptor tyrosine kinase): pKd 5.74; kinase
- ERBB3 (erb-b2 receptor tyrosine kinase 3): pKd 6.1; kinase
- MAP3K19 (mitogen-activated protein kinase kinase kinase 19): pKd 6.62; kinase
- FLT3 (fms related receptor tyrosine kinase 3): pKd 6; kinase
- EPHA3 (EPH receptor A3): pKd 5.26; kinase
- FGR (FGR proto-oncogene, Src family tyrosine kinase): pKd 5.59; kinase
- CDK7 (cyclin dependent kinase 7): pKd 6.21; kinase
- EPHB4 (EPH receptor B4): pKd 5.6; kinase
- STK10 (serine/threonine kinase 10): pKd 6.33; kinase
- CSNK1D (casein kinase 1 delta): pKd 5.49; kinase
- PIM3 (Pim-3 proto-oncogene, serine/threonine kinase): pKd 5.24; kinase
- CIT (citron rho-interacting serine/threonine kinase): pKd 5.89; kinase
- TNK2 (tyrosine kinase non receptor 2): pIC50 5.64; kinase
- PRKD1 (protein kinase D1): pKd 5.46; kinase
- MAP2K5 (mitogen-activated protein kinase kinase 5): pKd 6.22; kinase
- PHKG1 (phosphorylase kinase catalytic subunit gamma 1): pKd 5.43; kinase
- PHKG2 (phosphorylase kinase catalytic subunit gamma 2): pKd 5.57; kinase
- NUAK2 (NUAK family kinase 2): pKd 5.34; kinase
- MINK1 (misshapen like kinase 1): pKd 5.74; kinase
- MET (MET proto-oncogene, receptor tyrosine kinase): pKd 5.46; kinase
- LYN (LYN proto-oncogene, Src family tyrosine kinase): pKd 6; kinase
- IRAK3 (interleukin 1 receptor associated kinase 3): pKd 5.82; kinase
- DAPK3 (death associated protein kinase 3): pKd 5.24; kinase
- ERBB2 (erb-b2 receptor tyrosine kinase 2): pKd 5.96; kinase
- ABCG2 (ATP binding cassette subfamily G member 2 (JR blood group)): pIC50 5.96; transporter
- MAPK6 (mitogen-activated protein kinase 6): pKd 5.8; kinase
- BACE1 (beta-secretase 1): pIC50 4.7; enzyme
- ERBB4 (erb-b2 receptor tyrosine kinase 4): pKd 6.39; kinase
- PTK6 (protein tyrosine kinase 6): pIC50 6.01; kinase
- MYLK2 (myosin light chain kinase 2): pKd 5.72; kinase
- BLK (BLK proto-oncogene, Src family tyrosine kinase): pKd 5.92; kinase
- SRC (SRC proto-oncogene, non-receptor tyrosine kinase): pKd 5.42; kinase
- PIP4K2C (phosphatidylinositol-5-phosphate 4-kinase type 2 gamma): pKd 5.12; kinase
- RPS6KA4 (ribosomal protein S6 kinase A4): pKd 5.92; kinase
- SBK1 (SH3 domain binding kinase 1): pKd 6.25; kinase
- CSNK1E (casein kinase 1 epsilon): pKd 6.37; kinase
- MKNK1 (MAPK interacting serine/threonine kinase 1): pKd 6.54; kinase
- EPHB6 (EPH receptor B6): pKd 5.49; kinase
- HCK (HCK proto-oncogene, Src family tyrosine kinase): pKd 5.36; kinase
- MAPK4 (mitogen-activated protein kinase 4): pKd 5.51; kinase
- MAPK9 (mitogen-activated protein kinase 9): pKd 5.85; kinase
- CHEK2 (checkpoint kinase 2): pKd 6.1; kinase
- IRAK4 (interleukin 1 receptor associated kinase 4): pKd 6.27; kinase
- MAP3K2 (mitogen-activated protein kinase kinase kinase 2): pKd 5.48; kinase
- MAPK10 (mitogen-activated protein kinase 10): pKd 5.64; kinase
- RIPK2 (receptor interacting serine/threonine kinase 2): pKd 6.28; kinase
- FRK (fyn related Src family tyrosine kinase): pKd 5.7; kinase
- DCLK3 (doublecortin like kinase 3): pKd 5.54; kinase
- ABL1 (ABL proto-oncogene 1, non-receptor tyrosine kinase): pKd 6.64; kinase
- HIPK4 (homeodomain interacting protein kinase 4): pKd 6.51; kinase
- MKNK2 (MAPK interacting serine/threonine kinase 2): pKd 6.44; kinase
- MAP3K3 (mitogen-activated protein kinase kinase kinase 3): pKd 5.68; kinase
- NLK (nemo like kinase): pKd 5.38; kinase
